# protein-glycine ligase activity, elongating

Organism: Mus musculus
Source: Gene Ontology annotations
Aspect: molecular function
Evidence codes: IBA biological aspect of ancestor; IDA direct assay

Catalysis of the posttranslational transfer of one or more glycine residues to a glycine residue covalently attached to the gamma-carboxyl group of a glutamate residue on a target protein, resulting in the elongation of a polyglycine side chain.

Genes annotated directly (1):
- Ttll10 (tubulin tyrosine ligase-like family, member 10): enables, IDA PMID:19524510; IBA

Identifier: GO:0070737
Synonyms: protein glycylase activity, elongating
Parent terms: is a protein-glycine ligase activity
